phosphatase activity
Saccharomyces cerevisiae S288C, Gene Ontology annotations

Catalysis of the hydrolysis of a phosphoric monoester, releasing a phosphate.

Identifier: GO:0016791
Synonyms: phosphoric monoester hydrolase activity
Parent terms: is a phosphoric ester hydrolase activity
Child terms with annotated genes: sn-glycerol 1-phosphatase activity (3); acid phosphatase activity (8); alkaline phosphatase activity (2); histidinol-phosphatase activity (1); polynucleotide 5'-phosphatase activity (4); phosphoprotein phosphatase activity (50); nucleotidase activity (10); phosphatidylglycerophosphatase activity (1); phosphoglycolate phosphatase activity (1); carbohydrate phosphatase activity (11); pyridoxal phosphatase activity (1); L-phosphoserine phosphatase activity (1); thiamine phosphate phosphatase activity (2); lipid phosphatase activity (7); sn-glycerol 3-phosphatase activity (3); acireductone synthase activity (1); polynucleotide 3'-phosphatase activity (1); sedoheptulose-bisphosphatase activity (1); sorbitol-6-phosphatase activity (1); lysophosphatidic acid phosphatase activity (3); inositol phosphate phosphatase activity (5); phosphatidylinositol phosphate phosphatase activity (8); dihydrosphingosine-1-phosphate phosphatase activity (2); fructose-1-phosphatase activity (1); ribitol-5-phosphatase activity (1); pseudouridine 5'-phosphatase activity (1)
Aspect: molecular function
Evidence codes: IBA biological aspect of ancestor; IDA direct assay; IEA electronic annotation

Genes annotated directly (8):
- OCA1 (putative tyrosine protein phosphatase OCA1): enables, IDA PMID:40212001; IBA
- PHO13 (4-nitrophenylphosphatase): enables, IDA (has input 4-phospho-D-erythronic acid) PMID:27294321; IEA
- POA1 (ADP-ribose 1''-phosphate phosphatase): enables, IDA PMID:10550052; IDA PMID:15684411
- TFC7 (transcription factor TFIIIC subunit TFC7): enables, IDA PMID:23569204; IEA
- YCH1 (phosphatase YCH1): enables, IDA PMID:19382206
- YMR027W (putative methyltransferase): enables, IDA (has input fructose 1-phosphate) PMID:27322068; IBA
- YNL108C (uncharacterized protein): enables, IDA PMID:23569204; IEA
- YOR283W (phosphoglycerate mutase): enables, IDA PMID:19753119; IDA PMID:20427268; IBA

Genes annotated directly: enables, IEA; IBA (7):
- PHO3 (acid phosphatase PHO3)
- SIW14 (putative tyrosine protein phosphatase SIW14)
- PHO11 (acid phosphatase PHO11)
- PHO5 (acid phosphatase PHO5)
- YKL033W-A (haloacid dehalogenase superfamily protein)
- PHO12 (acid phosphatase PHO12)
- DIA3 (putative acid phosphatase DIA3)

Genes annotated directly: enables, IBA (6):
DET1 OCA2 OCA4 OCA6 PMU1 PPN2

Genes annotated directly: enables, IEA (21):
DOG1, DOG2, DPI35, FBP1, FIG4, INP51, INP52, INP53, INP54, NEM1, PHM8, PHO8, PPT1, PSR1, PSR2, PYP1, SAC1, SDT1, YER134C, YOR131C, YVH1

Further genes annotated to more specific terms (77):
TPS3, GLC7, APP1, CTL1, KAE1, GPP1, FBP26, PPQ1, MET22, PPG1, SSU72, SIT4, PTC3, PAH1, SHB17, ISN1, DPP1, YGK1, MSG5, CDC14, YSR3, TPP1, PTC4, LTP1, INM2,
SMN1, PTC7, INM1, YBR242W, PPH22, PTC5, PPS1, PFK27, HIS2, PTP2, TSL1, GEP4, UTR4, QRI7, TEP1, RAI1, TPD3, CAX4, TPS1, CNA1, PPZ2, WHI2, SER2, NIT2, PPH3,
ARR2, PTC6, PPZ1, SPO7, LPP1, LCB3, SDP1, MIH1, PTC2, CET1, YMR1, SIA1, PTP1, PTP3, GPP2, DXO1, FCP1, CMP2, PTC1, DCR2, CTO1, RTR2, RTR1, TPS2, CNB1,
YLR345W, PPH21
